Organism: Xenopus tropicalis
Source: Alliance of Genome Resources disease annotations
Evidence codes: IEA electronic annotation

Associated genes (1):
- anapc7 (anaphase promoting complex subunit 7): implicated via orthology, IEA based on ANAPC7 (Hsa), Anapc7 (Mmu)

Disease: Ferguson-Bonni neurodevelopmental syndrome
A syndromic intellectual disability characterized by global developmental delay, impaired intellectual development, and hypotonia with early motor delay that has material basis in homozygous mutation in the ANAPC7 gene on chromosome 12q24.
Identifier: DOID:0070677
Synonyms: FERBON
Parent terms: is a autosomal recessive disease; is a syndromic intellectual disability; is a Muscle Hypotonia
